# Selenos

Organism: Mus musculus
Source: miEAA, miRTarBase mature

microRNAs (3):
mmu-miR-1912-3p, mmu-miR-466l-3p, mmu-miR-669f-3p
